# embryonic process involved in female pregnancy (GO:0060136)

Organism: Homo sapiens
Source: miEAA, GO Annotations indirect mature

microRNAs (83):
hsa-miR-1250-3p, hsa-miR-125a-3p, hsa-miR-129-5p, hsa-miR-1290, hsa-miR-130b-5p, hsa-miR-1468-3p, hsa-miR-150-5p, hsa-miR-153-5p, hsa-miR-186-3p, hsa-miR-203b-3p, hsa-miR-214-5p, hsa-miR-24-3p, hsa-miR-3119, hsa-miR-3149, hsa-miR-3165, hsa-miR-3167, hsa-miR-3187-3p, hsa-miR-3202, hsa-miR-3663-5p, hsa-miR-3675-3p, hsa-miR-378a-5p, hsa-miR-383-3p, hsa-miR-3934-5p, hsa-miR-4284, hsa-miR-4434,
hsa-miR-4435, hsa-miR-4516, hsa-miR-4531, hsa-miR-4533, hsa-miR-4635, hsa-miR-4680-5p, hsa-miR-4684-5p, hsa-miR-4701-5p, hsa-miR-4753-3p, hsa-miR-4755-3p, hsa-miR-4768-5p, hsa-miR-4790-3p, hsa-miR-4802-3p, hsa-miR-5004-3p, hsa-miR-501-3p, hsa-miR-502-3p, hsa-miR-548ae-3p, hsa-miR-548ah-3p, hsa-miR-548aj-3p, hsa-miR-548aj-5p, hsa-miR-548am-3p, hsa-miR-548aq-3p, hsa-miR-548aw, hsa-miR-548c-3p, hsa-miR-548f-5p,
hsa-miR-548g-5p, hsa-miR-548j-3p, hsa-miR-548s, hsa-miR-548x-3p, hsa-miR-548x-5p, hsa-miR-5693, hsa-miR-5703, hsa-miR-588, hsa-miR-6079, hsa-miR-6131, hsa-miR-640, hsa-miR-651-3p, hsa-miR-6514-3p, hsa-miR-6747-3p, hsa-miR-6759-3p, hsa-miR-6771-3p, hsa-miR-6790-3p, hsa-miR-6811-3p, hsa-miR-6817-3p, hsa-miR-6821-3p, hsa-miR-6833-3p, hsa-miR-6847-3p, hsa-miR-6873-3p, hsa-miR-6880-5p, hsa-miR-7110-3p,
hsa-miR-7158-3p, hsa-miR-764, hsa-miR-767-5p, hsa-miR-7850-5p, hsa-miR-7977, hsa-miR-8070, hsa-miR-8071, hsa-miR-876-5p
